# renal connecting tubule of capillary loop nephron

Organism: Mus musculus
Source: Alliance of Genome Resources curated wild-type expression
Aspect: anatomical structure

Genes expressed here (13):
- Ccdc86 (coiled-coil domain containing 86): (TS23, RNA in situ)
- Emx2 (empty spiracles homeobox 2): (TS23, RNA in situ)
- Gpr176 (G protein-coupled receptor 176): (TS23, RNA in situ)
- Hnf1b (HNF1 homeobox B): (TS23, RNA in situ)
- Hoxa10 (homeobox A10): (TS23, RNA in situ)
- Lhx1 (LIM homeobox protein 1): (TS23, RNA in situ)
- Ltbp1 (latent transforming growth factor beta binding protein 1): (TS23, RNA in situ)
- Myc (Myc proto-oncogene, bHLH transcription factor): (TS23, RNA in situ)
- Myo15b (myosin XVB): (TS23, RNA in situ)
- Pou3f3 (POU domain, class 3, transcription factor 3): (TS23, RNA in situ)
- S100g (S100 calcium binding protein G): (TS27, RNA in situ); (TS23, RNA in situ)
- Tfap2b (transcription factor AP-2 beta): (TS23, RNA in situ)
- Wfdc2 (WAP four-disulfide core domain 2): (TS23, RNA in situ)

Identifier: EMAPA:27790
Parent terms: is a renal tubule; part of renal connecting tubule; part of cortical renal tubule of capillary loop nephron group
